microRNA set: ZNF677
Species: Homo sapiens
Database: miEAA, NPInter mature

microRNAs (21):
- hsa-miR-28-3p
- hsa-miR-3138
- hsa-miR-361-3p
- hsa-miR-21-3p
- hsa-miR-1225-3p
- hsa-miR-299-3p
- hsa-miR-369-3p
- hsa-miR-3129-5p
- hsa-miR-584-5p
- hsa-miR-141-3p
- hsa-miR-590-3p
- hsa-miR-125b-5p
- hsa-miR-374b-3p
- hsa-miR-200a-5p
- hsa-miR-665
- hsa-miR-6835-3p
- hsa-miR-125a-3p
- hsa-miR-29b-2-5p
- hsa-miR-4319
- hsa-miR-382-5p
- hsa-miR-374a-3p
